# testicular cell line

Organism: Homo sapiens
Source: TISSUES (Jensen lab), knowledge channel; confidence from 1 to 5
Aspect: BrendaTissueOBO

Genes annotated directly: confidence 4, UniProtKB-RC (7):
- RIF1 (replication timing regulatory factor 1)
- DCAF17 (DDB1 and CUL4 associated factor 17)
- VMA21 (vacuolar ATPase assembly factor VMA21)
- RFFL (ring finger and FYVE like domain containing E3 ubiquitin protein ligase)
- IKZF5 (IKAROS family zinc finger 5)
- FBH1 (F-box DNA helicase 1)
- DDX60L (DExD/H-box 60 like)

Identifier: BTO:0004229
